negative regulation of skeletal muscle cell differentiation
Homo sapiens, Gene Ontology annotations

Any process that stops, prevents or reduces the frequency, rate or extent of skeletal muscle cell differentiation.

Identifier: GO:2001015
Parent terms: is a negative regulation of cell differentiation; is a regulation of skeletal muscle cell differentiation
Regulates: negatively regulates skeletal muscle cell differentiation
Child terms with annotated genes: negative regulation of satellite cell differentiation (5)
Aspect: biological process
Evidence codes: IDA direct assay; IEA electronic annotation

Genes annotated directly (2):
- MYOCD (myocardin): involved in, IDA PMID:18451334
- S100B (S100 calcium binding protein B): involved in, IEA

Further genes annotated to more specific terms (5):
- SIX4 (SIX homeobox 4)
- MSTN (myostatin)
- SIRT2 (sirtuin 2)
- EPHB1 (EPH receptor B1)
- AKIRIN1 (akirin 1)
